Organism: Danio rerio
Source: Gene Ontology annotations
Aspect: biological process
Evidence codes: IEA electronic annotation

Genes annotated directly (2):
- cdc25b (cell division cycle 25B): involved in, IEA
- cdc25d (cell division cycle 25 homolog d): involved in, IEA

Further genes annotated to more specific terms (2):
- ccnd1 (cyclin D1)
- fbxo5 (F-box protein 5)

GO term: positive regulation of cell cycle G2/M phase transition
Any signaling pathway that activates or increases the activity of a cell cycle cyclin-dependent protein kinase to modulate the switch from G2 phase to M phase of the cell cycle.
Identifier: GO:1902751
Synonyms: up regulation of cell cycle G2/M phase transition; up-regulation of cell cycle G2/M phase transition; upregulation of cell cycle G2/M phase transition
Parent terms: is a positive regulation of cell cycle phase transition; is a regulation of cell cycle G2/M phase transition
Regulates: positively regulates cell cycle G2/M phase transition
Child terms with annotated genes: positive regulation of G2/M transition of mitotic cell cycle (4); positive regulation of G2/MI transition of meiotic cell cycle (2)
